Organism: Aspergillus nidulans FGSC A4
Source: Gene Ontology annotations
Aspect: cellular component
Evidence codes: IEA electronic annotation

Genes annotated directly (1):
- klpA: is active in, IEA

GO term: microtubule minus-end
The end of a microtubule that does not preferentially grow (polymerize).
Identifier: GO:0036449
Synonyms: microtubule minus end
Parent terms: is a microtubule end
